# AIDS-Related Kaposi Sarcoma

Organism: Homo sapiens
Source: Rat Genome Database disease ontology annotations
Evidence codes: EXP inferred from experiment; IEP expression pattern

Genes annotated directly (2):
- BCL2 (BCL2 apoptosis regulator): EXP from CTD PMID:10861090
- IL32 (interleukin 32): IEP PMID:29037857

Identifier: DOID:9005562
Parent terms: is a Kaposi's sarcoma; is a AIDS-Related Opportunistic Infections
